UGT1A6 (Homo sapiens): relations recorded in MSigDB transcription factor motif sets

UGT1A6 has its expression controlled by FOXD3; FOXJ2; HNF1A.